Organism: Macaca mulatta
Source: Gene Ontology annotations
Aspect: biological process
Evidence codes: IEA electronic annotation

Genes annotated directly (1):
- INPP5K (inositol polyphosphate-5-phosphatase K): involved in, IEA

GO term: negative regulation of dephosphorylation
Any process the stops, prevents, or reduces the frequency, rate or extent of removal of phosphate groups from a molecule.
Identifier: GO:0035305
Synonyms: down regulation of dephosphorylation; down-regulation of dephosphorylation; downregulation of dephosphorylation
Parent terms: is a regulation of dephosphorylation; is a negative regulation of phosphate metabolic process
Regulates: negatively regulates dephosphorylation
